Bladder neck obstruction
Homo sapiens, DisGeNET, all sources

UMLS: C0005694
Class: Disease or Syndrome

Score 0.3 or more (1):
PTGS2

Score 0.1 to 0.3 (11):
- ADRA1A (adrenoceptor alpha 1A)
- NGF (nerve growth factor)
- COL1A1 (collagen type I alpha 1 chain)
- COL3A1 (collagen type III alpha 1 chain)
- ELN (elastin)
- HIF1A (hypoxia inducible factor 1 subunit alpha)
- HTR2A (5-hydroxytryptamine receptor 2A)
- MMP7 (matrix metallopeptidase 7)
- NOS3 (nitric oxide synthase 3)
- SOD2 (superoxide dismutase 2)
- OPTN (optineurin)

Score below 0.1, mostly text-mined (55):
NLRP3 GABPA IL1B NFE2L2 ADRB3 AGT AKT1 KLK3 BDNF CASP3 CNR1 CNR2 CYP19A1 DCN ESR1 GATA6 NRG1 IL1A KCNK2 LOX SMAD3 MECP2 MET MMP1 PLAG1
POU2F1 POU5F1 PROS1 PTEN RPS27A SLC5A2 SLC22A1 SLC22A3 TGFB1 TIMP1 TNF TYRP1 UBC VEGFA NRP2 NPEPPS LRIG2 BCL2L10 MYL12A WWTR1 PSAT1 PARPBP PPP1R14A MYL12B MIR132
MIR29B1 MIR29B2 MIR29C POU5F1P3 POU5F1P4
